PRDM1 (PR/SET domain 1)
Homo sapiens, ChEA3 tissue library, colon

Content: genes co-expressed with the factor in samples of this tissue

Co-expressed genes (300):
SFMBT2, NR4A2, CCL3L1, GPR183, ZNF331, PLAUR, RP11-34E5.4, CH17-8C20.5, IL1B, PSMD8P1, ADA2, CD80, HLA-DRA, NR4A3, HLA-DPB1, FCER1A, RP11-12A2.1, CIITA, HLA-DOA, PHACTR1, HLA-DMA, RP11-925D8.3, ZEB2, AC010733.5, FPR3,
NLRP3, CLEC4F, OR52J1P, HLA-DPA1, KLF3P1, EGR2, CD83, NFKB1, CCL3L3, MPEG1, CCR5, LIPN, RP11-470B22.1, RP11-254B13.4, MTND5P32, CSF1R, C17orf107, MTCYBP23, HLA-DQB1, SLAMF7, CXCR4, C5orf58, KLHL6, KDM6B, ADGRE4P,
FCGR2C, CCRL2, SERPINB9, CCL3, HLA-DRB4, CYSLTR2, RASGEF1B, NONOP2, OR5B21, GPR132, PTGS2, DOCK10, CYRIA, ZFP36, TNFAIP3, IL18BP, TTYH2, MTCYBP3, GPR84, CCL4, SLAMF8, CD1B, QRSL1P3, CCL4L2, SAMSN1,
OR2T7, RPL32P1, RP11-404O13.4, TMEM273, ADAM28, OR2B11, ICAM1, SLED1, MRPL37P1, CD1C, HLA-DMB, IL10RA, ASTL, MMP19, EDEM1, EIF4EP1, NANOGP4, RP11-638I2.10, PFKFB3, CD86, SCN4B, PLA2G7, KRTAP4-2, MTRNR2L11, FGD2,
CD4, CD1E, RGS1, MS4A14, FOSL2, NFKBIA, FCGR2B, LCP2, ZNF415P1, TRAF1, RPS26P21, MTCO3P23, MTND1P5, GCNT1P3, CLEC10A, CCL22, ENTPD1, FLT3, OLR1, LDLRAD4, TIFAB, ELMO1, CAP2P1, IL20, AOAH,
TET2, ST8SIA4, GPRIN3, ATP8B4, MTCO1P1, ERN1, EMILIN2, LY9, PDLIM1P4, IRF4, SDS, IL10, PTPRE, RCBTB2P1, ETV6, KCTD9P1, FAM180B, ARHGEF6, AHR, RP11-153M7.1, RAPGEF1, RP13-228J13.8, RP11-848G14.5, HLA-DRB9, DISC1,
BHLHE40, MTATP6P14, ETV3, PNRC1, SSX5, PIK3CG, CREM, HIVEP1, NFKBIZ, MTCO3P31, SLFN11, MTCO1P4, RPS2P44, SH2B3, HLA-DRB1, CRLF2, USP17L6P, NUCLEOLINP2, TASL, MAP3K8, RPS23P8, GAPDHP47, RP11-674I16.1, MTND5P2, C9orf72,
NFKBID, DNAJC19P5, ZMIZ1, CD72, RP11-277I20.3, RP11-571F15.2, RP11-144G6.13, RP11-95M15.2, CD84, RP11-10L12.2, CTB-83J4.3, DSE, HIVEP3, MTATP6P17, RP11-1109M24.13, RP11-398A8.1, DOCK2, REL, CYP2A7P1, SLC15A3, CHMP1B, HLA-DQB2, YBX1P8, RP13-128O4.3, RUBCN,
PRR30, NCKAP1L, SDR42E1P5, BACH1, ERVW-2, TAF9BP1, RPL5P21, CD101, SEMA4A, E2F4P1, RP11-444K7.8, MTND4P22, TDRD6, FGL2, AC005255.6, NFATC2, ADPRH, TBC1D9, CACNA2D3, IRF8, CLEC5A, BTN2A2, ITGA4, ADGRE2, IL9RP2,
MAFB, NINJ1, IGHEP2, U82671.8, OR2T34, EPGN, RPS16P5, SGK1, OR4A14P, MEPE, HAVCR2, RP11-404F10.6, SAMHD1, OTUD1, NAMPT, CNGA4, SRGN, RP11-460E7.8, GRK3, RP11-191A15.4, HLA-DRB8, C10orf71, GAB2, SUSD6, MTCO3P35,
TLR2, MTCO2P31, LPXN, IFI30, MS4A4E, GS1-600G8.4, OR10D3, ARL4C, DUSP2, WDFY4, DUSP10, OR10J2P, CYP11A1, HIVEP2, ZNF267, MTCYBP13, IL36B, CSF2RA, DAPP1, CLIC2, G0S2, MTRNR2L3, BCL2A1, NCOA3, CXCL2,
HNRNPA3P13, ZNF366, KCTD9P3, IRAK3, OR13F1, CD300LB, NAP1L4P1, OR5M5P, PIK3R5, EIF4E1B, AL137860.1, TRBVB, ZSWIM6, RP1-319M7.2, MSR1, GFRA2, NAMPTP1, ST18, SDCBPP1, RCVRN, HERPUD1, USP17L9P, LILRB1, HLA-DPA2, HLA-DQA1
